Organism: Homo sapiens
Source: Enrichr library Rummagene signatures
Set type: gene sets mined from supplementary tables of open-access papers
Resource: https://rummagene.com/

Labelled down (25):
AGPAT5 CCNA2 DDX21 GCSAM GNA15 GSE1 H1-5 ITGA4 KIF20A KIF3A LARP4 MNDA NIFK NOTCH3 PYHIN1 RLF RRM2 SATB1 SH2D1A SLC29A1 TFAP4 TRIM36 UBTF UHRF1 UNG

Gene list: PMC6338737-41598 2018 36135 MOESM7 ESM.xlsx-RNA Down Protein down-Gene Name
Study: PMC6338737
